# armadillo repeat domain binding

Organism: Homo sapiens
Source: Gene Ontology annotations
Aspect: molecular function
Evidence codes: IEA electronic annotation; IPI physical interaction; ISS sequence or structural similarity

Binding to an armadillo repeat domain, an approximately 40 amino acid long tandemly repeated sequence motif first identified in the Drosophila segment polarity protein armadillo. Arm-repeat proteins are involved in various processes, including intracellular signaling and cytoskeletal regulation.

Genes annotated directly (8):
- CNOT1 (CCR4-NOT transcription complex subunit 1): enables, IPI with CNOT9 PMID:24768540
- AXIN1 (axin 1): enables, ISS
- STRN3 (striatin 3): enables, IPI with APC PMID:18502210; IEA
- STRN4 (striatin 4): enables, IPI with APC PMID:18502210; IEA
- CTNNBIP1 (catenin beta interacting protein 1): enables, IPI with UniProtKB:Q02248 PMID:12408825
- STRN (striatin): enables, IPI with APC PMID:18502210; IEA
- TCF7L2 (transcription factor 7 like 2): enables, IPI with UniProtKB:Q02248 PMID:12408825
- LEF1 (lymphoid enhancer binding factor 1): enables, IPI with UniProtKB:Q02248 PMID:12408825

Identifier: GO:0070016
Synonyms: Arm repeat domain binding; armadillo domain binding; armadillo repeat binding
Parent terms: is a protein domain specific binding
